Macrophage Bone Marrow Mouse
Mus musculus, Enrichr library CellMarker 2024

Set type: marker genes of a cell type
Resource: http://bio-bigdata.hrbmu.edu.cn/CellMarker/

Genes (35):
Fcgr4, Fcgr2b, Mrc1, Cd68, C1qa, Ctss, C3, Cd74, Slc25a16, Trem2, Sell, Pf4, S100a6, F5, F10, Csf1r, Fcer1g, Crip1, Clec10a, Tmem119, Cfp, C1qb, Sytl1, Pdcd1lg2, Mki67,
Itgam, Cxcl13, Tek, Hp, Ly86, FCGR1A, Nos2, Prg4, Emilin2, S100a4
